RUNX1T1 (RUNX1 partner transcriptional co-repressor 1) (part 4 of 4)
Homo sapiens, TFLink, small- and large-scale evidence

Targets, continued:
SKIC8, SKIDA1, SKIL, SKOR2, SKP1, SKP2, SLA, SLA2, SLAIN1, SLAIN2, SLAMF8, SLBP, SLC10A3, SLC10A4, SLC10A6, SLC10A7, SLC11A2, SLC12A2, SLC12A4, SLC12A5, SLC12A6, SLC12A7, SLC12A8, SLC12A9, SLC14A1,
SLC15A2, SLC15A3, SLC15A4, SLC16A1, SLC16A10, SLC16A13, SLC16A14, SLC16A2, SLC16A3, SLC16A5, SLC16A6, SLC16A7, SLC16A9, SLC17A5, SLC17A7, SLC17A9, SLC18A2, SLC18B1, SLC19A1, SLC19A2, SLC1A1, SLC1A2, SLC1A3, SLC1A4, SLC1A5,
SLC1A7, SLC20A1, SLC20A2, SLC22A11, SLC22A12, SLC22A15, SLC22A16, SLC22A17, SLC22A23, SLC22A3, SLC22A4, SLC22A5, SLC23A2, SLC24A1, SLC25A1, SLC25A10, SLC25A11, SLC25A12, SLC25A13, SLC25A14, SLC25A15, SLC25A16, SLC25A17, SLC25A19, SLC25A20,
SLC25A22, SLC25A23, SLC25A24, SLC25A25, SLC25A26, SLC25A27, SLC25A28, SLC25A29, SLC25A3, SLC25A30, SLC25A32, SLC25A33, SLC25A34, SLC25A35, SLC25A36, SLC25A37, SLC25A39, SLC25A4, SLC25A40, SLC25A42, SLC25A43, SLC25A44, SLC25A45, SLC25A46, SLC25A5,
SLC25A51, SLC25A6, SLC26A1, SLC26A10P, SLC26A11, SLC26A2, SLC26A6, SLC26A7, SLC26A9, SLC27A1, SLC27A2, SLC27A3, SLC27A4, SLC27A5, SLC27A6, SLC29A1, SLC29A2, SLC29A3, SLC29A4, SLC2A1, SLC2A11, SLC2A13, SLC2A3, SLC2A4, SLC2A4RG,
SLC2A6, SLC2A8, SLC2A9, SLC30A1, SLC30A2, SLC30A3, SLC30A5, SLC30A6, SLC30A7, SLC30A9, SLC31A1, SLC31A2, SLC32A1, SLC33A1, SLC33A2, SLC35A1, SLC35A2, SLC35A3, SLC35A4, SLC35A5, SLC35B1, SLC35B2, SLC35B3, SLC35B4, SLC35C1,
SLC35D1, SLC35D2, SLC35D3, SLC35D4, SLC35E1, SLC35E2A, SLC35E2B, SLC35E3, SLC35E4, SLC35F1, SLC35F2, SLC35F5, SLC35F6, SLC35G1, SLC35H1, SLC36A1, SLC36A4, SLC37A1, SLC37A3, SLC38A1, SLC38A10, SLC38A11, SLC38A12, SLC38A2, SLC38A3,
SLC38A6, SLC38A7, SLC38A9, SLC39A1, SLC39A10, SLC39A11, SLC39A12, SLC39A13, SLC39A14, SLC39A3, SLC39A4, SLC39A5, SLC39A6, SLC39A7, SLC39A8, SLC39A9, SLC3A2, SLC40A1, SLC41A1, SLC41A2, SLC41A3, SLC43A1, SLC43A2, SLC43A3, SLC44A1,
SLC44A2, SLC44A3, SLC44A4, SLC45A3, SLC45A4, SLC46A3, SLC47A2, SLC48A1, SLC49A4, SLC4A10, SLC4A11, SLC4A1AP, SLC4A2, SLC4A4, SLC4A5, SLC4A7, SLC4A8, SLC50A1, SLC51A, SLC52A2, SLC52A3, SLC5A10, SLC5A2, SLC5A3, SLC5A5,
SLC5A6, SLC60A1, SLC60A2, SLC61A1, SLC66A1, SLC66A2, SLC66A3, SLC67A1, SLC67A2, SLC68A1, SLC6A12, SLC6A16, SLC6A18, SLC6A19, SLC6A20, SLC6A6, SLC6A8, SLC6A9, SLC71A1, SLC71A2, SLC71A3P, SLC75A1, SLC7A1, SLC7A10, SLC7A11,
SLC7A2, SLC7A5, SLC7A6, SLC7A6OS, SLC7A7, SLC7A8, SLC8A1, SLC8A2, SLC8A3, SLC8B1, SLC9A1, SLC9A2, SLC9A3, SLC9A5, SLC9A6, SLC9A7, SLC9A8, SLC9B1, SLC9B2, SLC9D1, SLCO2A1, SLCO3A1, SLCO4A1, SLCO4C1, SLCO5A1,
SLCO6A1, SLF1, SLF2, SLFN12L, SLFN13, SLIRP, SLIRP-OT1, SLIT2, SLITRK3, SLITRK5, SLK, SLMAP, SLTM, SLU7, SLURP1, SLX4, SLX4IP, SLX9, SMAD1, SMAD2, SMAD3, SMAD4, SMAD5, SMAD6, SMAD7,
SMAGP, SMAP1, SMAP2, SMARCA2, SMARCA4, SMARCA5, SMARCAD1, SMARCAL1, SMARCB1, SMARCC1, SMARCC2, SMARCD1, SMARCD2, SMARCD3, SMARCE1, SMC1A, SMC1B, SMC2, SMC3, SMC4, SMC5, SMC6, SMCHD1, SMCO4, SMCR8,
SMDT1, SMG1, SMG5, SMG6, SMG7, SMG8, SMG9, SMIM1, SMIM10, SMIM10L1, SMIM10L2A, SMIM10L2B, SMIM12, SMIM13, SMIM14, SMIM15, SMIM19, SMIM20, SMIM24, SMIM26, SMIM29, SMIM30, SMIM35, SMIM5, SMIM7,
SMIM8, SMKR1, SMNDC1, SMO, SMOX, SMPD1, SMPD2, SMPD3, SMPD4, SMPDL3A, SMPDL3B, SMS, SMTN, SMTNL2, SMU1, SMUG1, SMURF1, SMURF2, SMYD1, SMYD2, SMYD3, SMYD4, SMYD5, SNAI1, SNAI2,
SNAI3, SNAP23, SNAP29, SNAP47, SNAP91, SNAPC1, SNAPC2, SNAPC3, SNAPC4, SNAPC5, SNAPIN, SNCA, SNCB, SND1, SNED1, SNF8, SNN, SNPH, SNRK, SNRNP200, SNRNP25, SNRNP27, SNRNP35, SNRNP40, SNRNP48,
SNRNP70, SNRPA, SNRPA1, SNRPB, SNRPB2, SNRPC, SNRPD1, SNRPD2, SNRPD3, SNRPE, SNRPF, SNRPG, SNTA1, SNTB1, SNTB2, SNTG1, SNTG2, SNU13, SNUPN, SNW1, SNX1, SNX10, SNX11, SNX12, SNX13,
SNX14, SNX15, SNX16, SNX17, SNX18, SNX19, SNX2, SNX20, SNX21, SNX22, SNX24, SNX25, SNX27, SNX29, SNX3, SNX30, SNX31, SNX32, SNX33, SNX4, SNX5, SNX6, SNX8, SNX9, SOAT1,
SOBP, SOCS1, SOCS2, SOCS3, SOCS4, SOCS5, SOCS6, SOCS7, SOD1, SOD2, SOFU1, SOHLH2, SON, SORBS1, SORBS3, SORCS2, SORD, SORL1, SORT1, SOS1, SOS2, SOWAHC, SOWAHD, SOX10, SOX12,
SOX21, SOX6, SOX7, SP1, SP100, SP140L, SP2, SP3, SP4, SP5, SP7, SPA17, SPACA1, SPACA5, SPACA6, SPACA9, SPAG1, SPAG4, SPAG5, SPAG7, SPAG8, SPAG9, SPARC, SPART, SPAST,
SPATA1, SPATA12, SPATA13, SPATA17, SPATA18, SPATA2, SPATA20, SPATA24, SPATA2L, SPATA31G1, SPATA31J1, SPATA32, SPATA33, SPATA4, SPATA6, SPATA6L, SPATA7, SPATC1, SPATC1L, SPATS2, SPATS2L, SPC24, SPC25, SPCS1, SPCS2,
SPCS3, SPDL1, SPDYA, SPDYC, SPDYE3, SPECC1, SPECC1L, SPEF2, SPEG, SPEN, SPESP1, SPG11, SPG21, SPG7, SPHK1, SPHK2, SPI1, SPICE1, SPIDR, SPIN1, SPIN2B, SPIN4, SPINDOC, SPINK2, SPINT1,
SPINT2, SPIRE1, SPIRE2, SPMAP2L, SPMIP1, SPMIP4, SPMIP6, SPN, SPNS1, SPNS2, SPNS3, SPOCD1, SPOCK1, SPOCK2, SPOCK3, SPON2, SPOP, SPOPL, SPOUT1, SPP1, SPPL2A, SPPL2B, SPPL3, SPR, SPRED1,
SPRED2, SPRED3, SPRING, SPRTN, SPRY1, SPRY2, SPRY4, SPRYD3, SPRYD4, SPRYD7, SPSB2, SPSB3, SPSB4, SPTAN1, SPTB, SPTBN1, SPTBN2, SPTBN4, SPTBN5, SPTLC1, SPTLC2, SPTSSA, SPTSSB, SPTY2D1, SPX,
SQLE, SQOR, SQSTM1, SRA1, SRBD1, SRC, SRCAP, SRCIN1, SRD5A1, SRD5A2, SRD5A3, SREBF1, SREBF2, SREK1, SREK1IP1, SRF, SRFBP1, SRGAP1, SRGAP2, SRGAP2C, SRGAP3, SRGN, SRI, SRM, SRP19,
SRP54, SRP68, SRP72, SRP9, SRPK1, SRPK2, SRPK3, SRPRA, SRPRB, SRPX, SRR, SRRD, SRRM1, SRRM2, SRRM3, SRRM5, SRRT, SRSF1, SRSF10, SRSF11, SRSF2, SRSF3, SRSF4, SRSF5, SRSF6,
SRSF7, SRSF8, SRSF9, SRXN1, SS18, SS18L1, SS18L2, SSB, SSBP1, SSBP2, SSBP3, SSBP4, SSC4D, SSC5D, SSH1, SSH2, SSH3, SSNA1, SSPN, SSPOP, SSR1, SSR2, SSR3, SSR4, SSRP1,
SST, SSTR2, SSU72, SSUH2, SSX2IP, ST13, ST18, ST20, ST3GAL1, ST3GAL2, ST3GAL3, ST3GAL4, ST3GAL5, ST3GAL6, ST6GAL1, ST6GAL2, ST6GALNAC2, ST6GALNAC3, ST6GALNAC4, ST6GALNAC6, ST7, ST7L, ST8SIA1, ST8SIA4, ST8SIA5,
ST8SIA6, STAB1, STAG1, STAG2, STAG3, STAM, STAM2, STAMBP, STAMBPL1, STAP1, STAP2, STAR, STARD10, STARD13, STARD3, STARD3NL, STARD4, STARD5, STARD6, STARD7, STARD8, STARD9, STAT1, STAT2, STAT3,
STAT4, STAT5A, STAT5B, STAT6, STAU1, STAU2, STBD1, STC2, STEAP1, STEAP1B, STEAP3, STEAP4, STIL, STIM1, STIM2, STIMATE, STIMATE-MUSTN1, STING1, STIP1, STK10, STK11, STK11IP, STK16, STK17A, STK17B,
STK24, STK25, STK26, STK3, STK31, STK32A, STK32B, STK32C, STK33, STK35, STK36, STK38, STK38L, STK4, STK40, STKLD1, STMN1, STMN3, STMP1, STN1, STOM, STOML1, STOML2, STON1, STON2,
STOX1, STOX2, STPG1, STPG2, STRA6, STRADA, STRADB, STRAP, STRBP, STRIP2, STRN, STRN3, STRN4, STT3A, STT3B, STUB1, STX10, STX11, STX12, STX16, STX16-NPEPL1, STX17, STX18, STX1A, STX1B,
STX2, STX3, STX4, STX5, STX6, STX7, STXBP1, STXBP2, STXBP3, STXBP4, STXBP5, STXBP5L, STYK1, STYX, STYXL1, STYXL2, SUB1, SUCLA2, SUCLG1, SUCLG2, SUCNR1, SUCO, SUFU, SUGCT, SUGP1,
SUGP2, SUGT1, SULF2, SULT1A1, SULT1A2, SULT1B1, SULT1C2, SULT6B1, SUMF1, SUMF2, SUMO1, SUMO2, SUMO3, SUN1, SUN2, SUOX, SUPT16H, SUPT20H, SUPT3H, SUPT4H1, SUPT5H, SUPT6H, SUPT7L, SUPV3L1, SURF1,
SURF2, SURF4, SURF6, SUSD1, SUSD3, SUSD5, SUSD6, SUV39H1, SUV39H2, SUZ12, SV2A, SV2B, SVBP, SVIL, SVIP, SVOP, SVOPL, SWAP70, SWI5, SWSAP1, SWT1, SYAP1, SYBU, SYCE1, SYCE1L,
SYCE2, SYCE3, SYCP2, SYDE2, SYF2, SYK, SYMPK, SYN1, SYNCRIP, SYNDIG1L, SYNE1, SYNE2, SYNE4, SYNGAP1, SYNGR1, SYNGR2, SYNGR3, SYNGR4, SYNJ1, SYNJ2, SYNJ2BP, SYNJ2BP-COX16, SYNM, SYNPO2, SYNPO2L,
SYNRG, SYP, SYPL1, SYPL2, SYS1, SYS1-DBNDD2, SYT11, SYT12, SYT16, SYT17, SYT2, SYT5, SYT7, SYTL1, SYTL2, SYTL3, SYVN1, SZRD1, SZT2, TAB1, TAB2, TAC1, TAC3, TACC1, TACC2,
TACC3, TACO1, TACR1, TACR2, TACR3, TADA1, TADA2B, TADA3, TAF1, TAF10, TAF11, TAF12, TAF13, TAF15, TAF1B, TAF1C, TAF1D, TAF2, TAF3, TAF4, TAF4B, TAF5, TAF5L, TAF6, TAF6L,
TAF7, TAF8, TAF9, TAF9B, TAFA2, TAFAZZIN, TAGAP, TAGLN2, TAL1, TALDO1, TAMALIN, TAMM41, TANC1, TANC2, TANGO2, TANGO6, TANK, TAOK1, TAOK2, TAOK3, TAP1, TAP2, TAPBP, TAPBPL, TAPT1,
TARBP1, TARBP2, TARDBP, TARS1, TARS2, TARS3, TAS1R1, TAS1R3, TAS2R14, TASOR, TASOR2, TASP1, TATDN1, TATDN2, TATDN3, TAX1BP1, TAX1BP3, TBATA, TBC1D1, TBC1D10A, TBC1D10B, TBC1D10C, TBC1D12, TBC1D13, TBC1D14,
TBC1D15, TBC1D16, TBC1D17, TBC1D19, TBC1D2, TBC1D20, TBC1D22A, TBC1D22B, TBC1D23, TBC1D24, TBC1D25, TBC1D2B, TBC1D30, TBC1D31, TBC1D32, TBC1D4, TBC1D5, TBC1D7, TBC1D8, TBC1D9, TBC1D9B, TBCA, TBCB, TBCC, TBCCD1,
TBCD, TBCE, TBCEL, TBCK, TBK1, TBKBP1, TBL1X, TBL1XR1, TBL2, TBL3, TBP, TBPL1, TBR1, TBX1, TBX10, TBX15, TBX2, TBX21, TBX3, TBX4, TBX6, TBXA2R, TBXAS1, TCAF1, TCAF2C,
TCAIM, TCEA1, TCEA2, TCEANC, TCEANC2, TCERG1, TCERG1L, TCF12, TCF15, TCF19, TCF24, TCF25, TCF3, TCF4, TCF7, TCF7L1, TCF7L2, TCFL5, TCHP, TCIRG1, TCL1B, TCN2, TCOF1, TCP1, TCP11,
TCP11L1, TCP11L2, TCTA, TCTN1, TCTN2, TCTN3, TDG, TDP1, TDP2, TDRD1, TDRD10, TDRD12, TDRD3, TDRD5, TDRD6, TDRD7, TDRKH, TEAD2, TEAD3, TEAD4, TEC, TECPR1, TECPR2, TECR, TEDC1,
TEDC2, TEF, TEFM, TEKTIP1, TELO2, TEN1, TENM2, TENM3, TENT2, TENT4A, TENT4B, TENT5A, TENT5B, TENT5C, TEP1, TEPSIN, TERB1, TERF1, TERF2, TERF2IP, TERT, TES, TESC, TESK1, TESK2,
TESMIN, TESPA1, TET1, TET2, TET3, TEX10, TEX14, TEX19, TEX2, TEX22, TEX261, TEX264, TEX30, TEX35, TEX36, TEX38, TEX53, TEX9, TF, TFAM, TFAP2A, TFAP2E, TFAP4, TFB1M, TFB2M,
TFCP2, TFDP1, TFDP2, TFE3, TFEB, TFG, TFIP11, TFPI2, TFPT, TFR2, TFRC, TG, TGDS, TGFA, TGFB1, TGFB1I1, TGFB2, TGFB3, TGFBR1, TGFBR2, TGFBR3, TGFBR3L, TGFBRAP1, TGIF1, TGIF2,
TGIF2-RAB5IF, TGM2, TGM4, TGM5, TGM6, TGOLN2, TGS1, THADA, THAP1, THAP11, THAP12, THAP2, THAP3, THAP4, THAP5, THAP6, THAP7, THAP8, THAP9, THBS2, THBS3, THBS4, THEM5, THEM6, THEMIS2,
THG1L, THNSL1, THOC1, THOC2, THOC3, THOC5, THOC6, THOC7, THOP1, THPO, THRA, THRAP3, THRB, THSD1, THSD4, THSD7A, THSD8, THTPA, THUMPD2, THUMPD3, THY1, THYN1, TIA1, TIAL1, TIAM2,
TICAM1, TICAM2, TICRR, TIE1, TIFA, TIGAR, TIGD1, TIGD2, TIGD3, TIGD4, TIGD5, TIGD6, TIGIT, TIMCC, TIMELESS, TIMM10, TIMM10B, TIMM13, TIMM17A, TIMM17B, TIMM21, TIMM22, TIMM23, TIMM23B, TIMM29,
TIMM44, TIMM50, TIMM8A, TIMM8B, TIMM9, TIMMDC1, TIMP1, TIMP2, TINF2, TIPARP, TIPE1, TIPE2, TIPIN, TIPRL, TIRAP, TJAP1, TJP2, TJP3, TK1, TK2, TKFC, TKT, TKTL1, TKTL2, TLCD1,
TLCD3A, TLCD3B, TLCD4, TLCD4-RWDD3, TLCD5, TLDC2, TLE1, TLE2, TLE3, TLE4, TLE5, TLE6, TLK1, TLK2, TLL1, TLL2, TLN1, TLN2, TLNRD1, TLR1, TLR5, TLR9, TLX1, TLX2, TM2D1,
TM2D2, TM2D3, TM4SF19, TM4SF5, TM6SF1, TM7SF2, TM7SF3, TM9SF1, TM9SF2, TM9SF3, TM9SF4, TMA16, TMA7, TMBIM1, TMBIM4, TMBIM6, TMC4, TMC6, TMC8, TMCC1, TMCC2, TMCC3, TMCO1, TMCO4, TMCO6,
TMED1, TMED10, TMED2, TMED3, TMED4, TMED5, TMED7, TMED8, TMED9, TMEFF1, TMEFF2, TMEM101, TMEM102, TMEM105, TMEM106A, TMEM106B, TMEM106C, TMEM107, TMEM109, TMEM11, TMEM114, TMEM115, TMEM116, TMEM117, TMEM120A,
TMEM120B, TMEM121, TMEM121B, TMEM123, TMEM126A, TMEM126B, TMEM127, TMEM128, TMEM129, TMEM131, TMEM131L, TMEM132A, TMEM132B, TMEM134, TMEM135, TMEM138, TMEM141, TMEM143, TMEM144, TMEM145, TMEM147, TMEM14A, TMEM14B, TMEM14C, TMEM150A,
TMEM150C, TMEM151B, TMEM154, TMEM158, TMEM160, TMEM161A, TMEM161B, TMEM163, TMEM164, TMEM165, TMEM167A, TMEM167B, TMEM168, TMEM169, TMEM17, TMEM170A, TMEM170B, TMEM175, TMEM176A, TMEM176B, TMEM177, TMEM178B, TMEM179B, TMEM18, TMEM181,
TMEM182, TMEM183A, TMEM184A, TMEM184B, TMEM184C, TMEM185A, TMEM185B, TMEM186, TMEM187, TMEM191C, TMEM192, TMEM198, TMEM200A, TMEM200B, TMEM200C, TMEM201, TMEM203, TMEM205, TMEM208, TMEM209, TMEM210, TMEM213, TMEM214, TMEM216, TMEM217,
TMEM218, TMEM219, TMEM221, TMEM222, TMEM223, TMEM225B, TMEM229B, TMEM230, TMEM231, TMEM232, TMEM234, TMEM235, TMEM237, TMEM240, TMEM242, TMEM243, TMEM245, TMEM247, TMEM248, TMEM25, TMEM250, TMEM253, TMEM254, TMEM255B, TMEM256,
TMEM256-PLSCR3, TMEM258, TMEM259, TMEM260, TMEM263, TMEM266, TMEM267, TMEM268, TMEM271, TMEM272, TMEM273, TMEM275, TMEM33, TMEM35B, TMEM37, TMEM38A, TMEM38B, TMEM39A, TMEM39B, TMEM41A, TMEM41B, TMEM42, TMEM43, TMEM44, TMEM45A,
TMEM47, TMEM50A, TMEM50B, TMEM52, TMEM53, TMEM54, TMEM59, TMEM59L, TMEM60, TMEM62, TMEM63A, TMEM63B, TMEM63C, TMEM64, TMEM65, TMEM67, TMEM68, TMEM69, TMEM70, TMEM71, TMEM74, TMEM74B, TMEM79, TMEM80, TMEM82,
TMEM86A, TMEM87A, TMEM87B, TMEM8B, TMEM9, TMEM91, TMEM92, TMEM94, TMEM97, TMEM9B, TMF1, TMIE, TMIGD2, TMOD1, TMOD2, TMOD3, TMPO, TMPPE, TMPRSS11D, TMPRSS13, TMPRSS6, TMSB10, TMSB15A, TMSB15B, TMSB4X,
TMTC2, TMTC3, TMTC4, TMUB1, TMUB2, TMX1, TMX2, TMX3, TMX4, TNF, TNFAIP1, TNFAIP2, TNFAIP3, TNFAIP8, TNFRSF10A, TNFRSF10B, TNFRSF10C, TNFRSF10D, TNFRSF11A, TNFRSF11B, TNFRSF12A, TNFRSF13C, TNFRSF14, TNFRSF18, TNFRSF19,
TNFRSF1A, TNFRSF1B, TNFRSF21, TNFRSF25, TNFRSF6B, TNFRSF8, TNFSF12, TNFSF13, TNFSF13B, TNFSF14, TNFSF4, TNFSF9, TNIK, TNIP1, TNIP2, TNIP3, TNK2, TNKS, TNKS2, TNNC1, TNNC2, TNNI2, TNNI3K, TNNT1, TNNT2,
TNPO1, TNPO2, TNPO3, TNR, TNRC18, TNRC6A, TNRC6B, TNRC6C, TNS1, TNS2, TNS4, TNXB, TOB1, TOB2, TOE1, TOGARAM1, TOGARAM2, TOLLIP, TOM1, TOM1L1, TOM1L2, TOMM20, TOMM20L, TOMM22, TOMM34,
TOMM40, TOMM40L, TOMM5, TOMM6, TOMM7, TONSL, TOP1, TOP1MT, TOP2A, TOP2B, TOP3A, TOP3B, TOP6BL, TOPAZ1, TOPBP1, TOR1A, TOR1AIP1, TOR1AIP2, TOR1B, TOR2A, TOR3A, TOR4A, TOX, TOX4, TP53,
TP53BP1, TP53BP2, TP53I11, TP53I13, TP53I3, TP53INP1, TP53INP2, TP53RK, TP53TG5, TP63, TPBG, TPBGL, TPCN1, TPCN2, TPD52L1, TPD52L2, TPGS1, TPGS2, TPH2, TPI1, TPK1, TPM1, TPM2, TPM3, TPM4,
TPMT, TPP1, TPP2, TPPP, TPPP3, TPR, TPRA1, TPRG1, TPRG1L, TPRKB, TPRN, TPST1, TPST2, TPT1, TPX2, TRA2A, TRA2B, TRABD, TRABD2A, TRABD2B, TRADD, TRAF1, TRAF2, TRAF3, TRAF3IP3,
TRAF4, TRAF5, TRAF6, TRAF7, TRAFD1, TRAIP, TRAK1, TRAK2, TRAM1, TRAM1L1, TRAM2, TRANK1, TRAP1, TRAPPC1, TRAPPC10, TRAPPC11, TRAPPC12, TRAPPC13, TRAPPC14, TRAPPC2, TRAPPC2B, TRAPPC2L, TRAPPC3, TRAPPC4, TRAPPC5,
TRAPPC6A, TRAPPC6B, TRAPPC8, TRAPPC9, TRAV14DV4, TRAV8-4, TRBJ1-1, TRBJ1-2, TRBJ1-3, TRBJ2-2P, TRBJ2-3, TRBJ2-4, TRBJ2-5, TRBJ2-6, TRBJ2-7, TRBV2, TRBV27, TRBV4-2, TRBV6-6, TRBV6-7, TRBV7-2, TRBV7-3, TRBV7-6, TRBV9, TRDJ1,
TRDMT1, TREM1, TREML2, TRERF1, TREX1, TREX2, TRGV1, TRGV2, TRGV3, TRGV5, TRGV8, TRHDE, TRIAP1, TRIB1, TRIB2, TRIB3, TRIM11, TRIM13, TRIM14, TRIM15, TRIM16, TRIM2, TRIM21, TRIM22, TRIM23,
TRIM24, TRIM25, TRIM26, TRIM27, TRIM28, TRIM29, TRIM3, TRIM32, TRIM33, TRIM35, TRIM36, TRIM37, TRIM39, TRIM4, TRIM41, TRIM44, TRIM45, TRIM46, TRIM47, TRIM52, TRIM56, TRIM58, TRIM59, TRIM62, TRIM65,
TRIM66, TRIM67, TRIM68, TRIM69, TRIM7, TRIM71, TRIM8, TRIM9, TRIML2, TRIO, TRIOBP, TRIP10, TRIP11, TRIP12, TRIP13, TRIP4, TRIP6, TRIQK, TRIR, TRIT1, TRMO, TRMT1, TRMT10A, TRMT10B, TRMT10C,
TRMT11, TRMT112, TRMT13, TRMT1L, TRMT2A, TRMT2B, TRMT44, TRMT5, TRMT6, TRMT61A, TRMT61B, TRMU, TRNAU1AP, TRNP1, TRNT1, TROAP, TRPA1, TRPC1, TRPC3, TRPC4AP, TRPC6, TRPM2, TRPM3, TRPM4, TRPM5,
TRPM6, TRPM7, TRPS1, TRPT1, TRPV2, TRPV3, TRRAP, TRUB1, TRUB2, TSACC, TSC1, TSC2, TSC22D1, TSC22D2, TSC22D3, TSC22D4, TSEN15, TSEN2, TSEN34, TSEN54, TSFM, TSG101, TSGA10, TSHR, TSHZ1,
TSHZ3, TSKS, TSKU, TSLIG1, TSLIG2, TSLIG3A, TSLIG3B, TSLIG3C, TSN, TSNARE1, TSNAX, TSNAX-DISC1, TSNAXIP1, TSPAN1, TSPAN10, TSPAN11, TSPAN12, TSPAN13, TSPAN14, TSPAN15, TSPAN17, TSPAN18, TSPAN19, TSPAN3, TSPAN31,
TSPAN32, TSPAN33, TSPAN4, TSPAN5, TSPAN9, TSPEAR, TSPO, TSPOAP1, TSPYL1, TSPYL2, TSR1, TSR2, TSR3, TSSC4, TSSK3, TSSK6, TST, TSTD1, TSTD2, TSTD3P, TTBK1, TTBK2, TTC1, TTC13, TTC14,
TTC16, TTC17, TTC19, TTC21A, TTC21B, TTC22, TTC23, TTC24, TTC27, TTC28, TTC29, TTC3, TTC31, TTC32, TTC33, TTC38, TTC39A, TTC39B, TTC39C, TTC4, TTC5, TTC6, TTC7A, TTC7B, TTC8,
TTC9, TTC9B, TTC9C, TTF1, TTF2, TTI1, TTI2, TTK, TTL, TTLL1, TTLL10, TTLL11, TTLL12, TTLL13, TTLL2, TTLL3, TTLL4, TTLL5, TTLL7, TTLL9, TTPA, TTPAL, TTYH1, TTYH2, TTYH3,
TUBA1A, TUBA1B, TUBA1C, TUBA4A, TUBA4B, TUBA8, TUBB, TUBB2A, TUBB2B, TUBB3, TUBB4A, TUBB4B, TUBB6, TUBB8, TUBD1, TUBE1, TUBG1, TUBG2, TUBGCP2, TUBGCP3, TUBGCP4, TUBGCP5, TUBGCP6, TUFM, TUFT1,
TULP1, TULP2, TULP3, TULP4, TUNAR, TUSC2, TUT1, TUT4, TUT7, TVP23B, TWF1, TWF2, TWIST1, TWNK, TWSG1, TXLNA, TXLNB, TXLNG, TXN, TXN2, TXNDC11, TXNDC12, TXNDC15, TXNDC16, TXNDC17,
TXNDC5, TXNDC9, TXNIP, TXNL1, TXNL4A, TXNL4B, TXNRD1, TXNRD2, TYK2, TYMP, TYMS, TYRO3, TYROBP, TYSND1, TYW1, TYW1B, TYW2, TYW3, TYW5, TZMP1, U2AF1, U2AF1L4, U2AF2, U2SURP, UAP1,
UAP1L1, UBA1, UBA2, UBA3, UBA5, UBA52, UBA6, UBA7, UBAC1, UBAC2, UBALD1, UBALD2, UBAP1, UBAP2, UBAP2L, UBASH3B, UBC, UBE2A, UBE2B, UBE2C, UBE2D1, UBE2D2, UBE2D3, UBE2D4, UBE2E1,
UBE2E2, UBE2E3, UBE2F, UBE2F-SCLY, UBE2G1, UBE2G2, UBE2H, UBE2I, UBE2J1, UBE2J2, UBE2K, UBE2L3, UBE2L5, UBE2L6, UBE2M, UBE2N, UBE2O, UBE2Q1, UBE2Q2, UBE2R2, UBE2S, UBE2T, UBE2V1, UBE2V2, UBE2W,
UBE2Z, UBE3A, UBE3B, UBE3C, UBE3D, UBE4A, UBE4B, UBFD1, UBIAD1, UBL3, UBL4A, UBL5, UBL7, UBLCP1, UBN1, UBN2, UBOX5, UBP1, UBQLN1, UBQLN2, UBQLN4, UBR2, UBR3, UBR4, UBR5,
UBR7, UBTD1, UBTD2, UBTF, UBXN1, UBXN10, UBXN11, UBXN2A, UBXN2B, UBXN4, UBXN6, UBXN7, UBXN8, UCHL1, UCHL3, UCHL5, UCK1, UCK2, UCKL1, UCN2, UCP1, UCP2, UCP3, UEVLD, UFC1,
UFD1, UFL1, UFSP1, UFSP2, UGCG, UGDH, UGGT1, UGGT2, UGP2, UGT3A2, UHMK1, UHRF1, UHRF2, UIMC1, ULBP1, ULBP2, ULBP3, ULK1, ULK3, ULK4, UMAD1, UMODL1, UMPS, UNC119, UNC119B,
UNC13A, UNC13B, UNC13D, UNC45A, UNC50, UNC5A, UNC5B, UNC79, UNC93B1, UNG, UNK, UNKL, UPB1, UPF1, UPF2, UPF3A, UPF3B, UPK1A, UPK3BL1, UPP1, UPP2, UPRT, UQCC1, UQCC2, UQCC3,
UQCC4, UQCC5, UQCC6, UQCR10, UQCR11, UQCRB, UQCRC1, UQCRH, URB1, URB2, URGCP, URGCP-MRPS24, URI1, URM1, UROC1, UROD, UROS, USB1, USE1, USF1, USF2, USF3, USH1G, USHBP1, USO1,
USP1, USP10, USP11, USP12, USP13, USP14, USP15, USP16, USP18, USP19, USP2, USP20, USP21, USP22, USP24, USP25, USP27X, USP28, USP29, USP3, USP30, USP31, USP32, USP33, USP34,
USP35, USP36, USP37, USP38, USP39, USP4, USP40, USP42, USP43, USP45, USP46, USP47, USP48, USP49, USP5, USP50, USP51, USP53, USP54, USP6NL, USP7, USP8, USP9X, USPL1, UST,
UTP11, UTP14A, UTP15, UTP18, UTP20, UTP23, UTP25, UTP4, UTP6, UTRN, UTS2B, UVRAG, UVSSA, UXS1, UXT, VAC14, VAMP1, VAMP2, VAMP3, VAMP4, VAMP5, VAMP7, VAMP8, VANGL1, VANGL2,
VAPA, VAPB, VARS1, VARS2, VASH1, VASH2, VASP, VAT1, VAV1, VAV2, VAV3, VCF1, VCF2, VCL, VCP, VCPIP1, VCPKMT, VDAC1, VDAC2, VDAC3, VDR, VEGFA, VEGFC, VEPH1, VEZF1,
VEZT, VGF, VGLL2, VGLL3, VGLL4, VHL, VILL, VIM, VIPAS39, VIPR1, VIPR2, VIRMA, VIT, VKORC1, VKORC1L1, VLDLR, VMA12, VMA21, VMA22, VMAC, VMP1, VOPP1, VPREB1, VPS11, VPS13A,
VPS13B, VPS13C, VPS13D, VPS16, VPS18, VPS25, VPS26A, VPS26B, VPS26C, VPS28, VPS29, VPS33A, VPS33B, VPS35, VPS35L, VPS36, VPS37A, VPS37B, VPS37C, VPS37D, VPS39, VPS41, VPS45, VPS4A, VPS4B,
VPS50, VPS51, VPS52, VPS53, VPS54, VPS72, VPS8, VPS9D1, VRK1, VRK2, VRK3, VRTN, VSIG10, VSIG10L, VSIG8, VSIR, VSTM2B, VSTM2L, VTA1, VTI1A, VTI1B, VWA1, VWA3B, VWA5B2, VWA7,
VWA8, VWCE, WAC, WAPL, WARS1, WARS2, WAS, WASF1, WASF2, WASF3, WASHC2A, WASHC2C, WASHC3, WASHC4, WASHC5, WASL, WBP1, WBP11, WBP1L, WBP2, WBP4, WDCP, WDFY1, WDFY2, WDFY3,
WDFY4, WDHD1, WDPCP, WDR1, WDR11, WDR12, WDR13, WDR18, WDR19, WDR20, WDR24, WDR25, WDR26, WDR27, WDR3, WDR31, WDR33, WDR35, WDR36, WDR37, WDR38, WDR4, WDR41, WDR43, WDR44,
WDR45, WDR45B, WDR46, WDR47, WDR48, WDR5, WDR53, WDR54, WDR55, WDR59, WDR5B, WDR6, WDR62, WDR7, WDR70, WDR73, WDR74, WDR75, WDR76, WDR77, WDR81, WDR82, WDR83, WDR83OS, WDR87,
WDR89, WDR90, WDR91, WDR93, WDR97, WDSUB1, WDTC1, WEE1, WFDC1, WFDC3, WFS1, WHAMM, WHR1, WHRN, WIF1, WIPF1, WIPF2, WIPI1, WIPI2, WIZ, WLS, WNK1, WNK2, WNK3, WNT1,
WNT10A, WNT10B, WNT11, WNT2B, WNT5B, WNT7B, WRAP53, WRAP73, WRN, WRNIP1, WSB1, WSB2, WSCD2, WT1, WTAP, WTIP, WWC1, WWC2, WWC3, WWOX, WWP1, WWP2, WWTR1, XAB2, XBP1,
XIAP, XK, XKR5, XKR7, XKR9, XPA, XPC, XPNPEP1, XPNPEP3, XPO1, XPO4, XPO5, XPO6, XPO7, XPOT, XPR1, XRCC1, XRCC2, XRCC3, XRCC4, XRCC5, XRCC6, XRN1, XRN2, XRRA1,
XTBD1, XXYLT1, XYLB, XYLT1, XYLT2, YAE1, YAF2, YAP1, YARS1, YARS2, YBEY, YBX1, YBX2, YBX3, YDJC, YEATS2, YEATS4, YES1, YIF1A, YIF1B, YIPF1, YIPF2, YIPF3, YIPF4, YIPF5,
YIPF6, YIPF7, YJU2, YJU2B, YKT6, YLPM1, YME1L1, YOD1, YPEL1, YPEL2, YPEL5, YRDC, YTHDC1, YTHDC2, YTHDF1, YTHDF2, YTHDF3, YWHAB, YWHAE, YWHAG, YWHAH, YWHAQ, YWHAZ, YY1, YY1AP1,
ZACN, ZAR1L, ZBBX, ZBED1, ZBED11, ZBED3, ZBED4, ZBED5, ZBED6, ZBED8, ZBED8L, ZBP1, ZBTB1, ZBTB10, ZBTB11, ZBTB12, ZBTB14, ZBTB16, ZBTB17, ZBTB18, ZBTB2, ZBTB20, ZBTB21, ZBTB22, ZBTB24,
ZBTB25, ZBTB26, ZBTB3, ZBTB32, ZBTB33, ZBTB34, ZBTB35, ZBTB37, ZBTB38, ZBTB39, ZBTB4, ZBTB40, ZBTB41, ZBTB42, ZBTB43, ZBTB44, ZBTB45, ZBTB46, ZBTB47, ZBTB48, ZBTB49, ZBTB5, ZBTB6, ZBTB7A, ZBTB7B,
ZBTB7C, ZBTB8A, ZBTB9, ZC2HC1C, ZC3H10, ZC3H11A, ZC3H11D, ZC3H12A, ZC3H12C, ZC3H12D, ZC3H13, ZC3H14, ZC3H15, ZC3H18, ZC3H3, ZC3H4, ZC3H6, ZC3H7A, ZC3H7B, ZC3H8, ZC3HAV1, ZC3HAV1L, ZC3HC1, ZC4H2, ZCCHC10,
ZCCHC12, ZCCHC14, ZCCHC17, ZCCHC18, ZCCHC2, ZCCHC24, ZCCHC4, ZCCHC7, ZCCHC8, ZCCHC9, ZCRB1, ZCWPW1, ZCWPW2, ZDHHC1, ZDHHC11, ZDHHC11B, ZDHHC12, ZDHHC13, ZDHHC14, ZDHHC16, ZDHHC17, ZDHHC18, ZDHHC2, ZDHHC20, ZDHHC21,
ZDHHC22, ZDHHC23, ZDHHC24, ZDHHC3, ZDHHC4, ZDHHC5, ZDHHC6, ZDHHC7, ZDHHC8, ZDHHC9, ZEB1, ZEB2, ZER1, ZFAND1, ZFAND2A, ZFAND2B, ZFAND3, ZFAND4, ZFAND5, ZFAND6, ZFAT, ZFC3H1, ZFHX2, ZFP1, ZFP14,
ZFP2, ZFP28, ZFP30, ZFP36L1, ZFP36L2, ZFP41, ZFP42, ZFP62, ZFP64, ZFP69, ZFP69B, ZFP82, ZFP90, ZFP91, ZFP91-CNTF, ZFPL1, ZFPM1, ZFPM2, ZFR, ZFTA, ZFTRAF1, ZFX, ZFYVE1, ZFYVE16, ZFYVE19,
ZFYVE21, ZFYVE26, ZFYVE27, ZFYVE28, ZFYVE9, ZG16B, ZGLP1, ZGPAT, ZGRF1, ZHX1, ZHX1-C8orf76, ZHX2, ZHX3, ZIC1, ZIC2, ZIC3, ZIC4, ZKSCAN1, ZKSCAN2, ZKSCAN3, ZKSCAN5, ZKSCAN8, ZMAT1, ZMAT3, ZMAT5,
ZMIZ1, ZMIZ2, ZMPSTE24, ZMYM1, ZMYM2, ZMYM3, ZMYM4, ZMYM5, ZMYM6, ZMYND10, ZMYND11, ZMYND12, ZMYND15, ZMYND19, ZMYND8, ZNF10, ZNF101, ZNF106, ZNF107, ZNF114, ZNF117, ZNF12, ZNF121, ZNF124, ZNF133,
ZNF134, ZNF136, ZNF138, ZNF140, ZNF141, ZNF142, ZNF143, ZNF146, ZNF148, ZNF155, ZNF16, ZNF160, ZNF169, ZNF17, ZNF174, ZNF177, ZNF18, ZNF180, ZNF181, ZNF182, ZNF184, ZNF185, ZNF189, ZNF19, ZNF195,
ZNF197, ZNF2, ZNF200, ZNF202, ZNF207, ZNF211, ZNF212, ZNF213, ZNF214, ZNF217, ZNF219, ZNF22, ZNF221, ZNF224, ZNF225, ZNF226, ZNF227, ZNF23, ZNF230, ZNF232, ZNF234, ZNF235, ZNF236, ZNF24, ZNF248,
ZNF25, ZNF250, ZNF251, ZNF253, ZNF254, ZNF26, ZNF260, ZNF263, ZNF264, ZNF266, ZNF267, ZNF268, ZNF273, ZNF274, ZNF275, ZNF276, ZNF277, ZNF280B, ZNF280C, ZNF280D, ZNF281, ZNF282, ZNF284, ZNF286A, ZNF292,
ZNF296, ZNF3, ZNF30, ZNF302, ZNF304, ZNF311, ZNF316, ZNF317, ZNF318, ZNF319, ZNF32, ZNF322, ZNF324, ZNF324B, ZNF326, ZNF329, ZNF331, ZNF333, ZNF335, ZNF337, ZNF33A, ZNF33B, ZNF34, ZNF341, ZNF343,
ZNF345, ZNF346, ZNF35, ZNF354A, ZNF354B, ZNF354C, ZNF358, ZNF362, ZNF365, ZNF366, ZNF367, ZNF37A, ZNF382, ZNF383, ZNF384, ZNF385A, ZNF385C, ZNF391, ZNF394, ZNF395, ZNF396, ZNF397, ZNF398, ZNF407, ZNF408,
ZNF41, ZNF410, ZNF414, ZNF416, ZNF417, ZNF419, ZNF420, ZNF423, ZNF425, ZNF428, ZNF433, ZNF436, ZNF438, ZNF44, ZNF440, ZNF441, ZNF442, ZNF443, ZNF444, ZNF445, ZNF446, ZNF449, ZNF45, ZNF451, ZNF454,
ZNF460, ZNF461, ZNF467, ZNF470, ZNF473, ZNF48, ZNF480, ZNF484, ZNF485, ZNF487, ZNF488, ZNF490, ZNF496, ZNF497, ZNF500, ZNF503, ZNF507, ZNF511, ZNF511-PRAP1, ZNF512, ZNF513, ZNF514, ZNF516, ZNF517, ZNF518A,
ZNF518B, ZNF519, ZNF521, ZNF524, ZNF526, ZNF527, ZNF529, ZNF530, ZNF536, ZNF540, ZNF541, ZNF543, ZNF544, ZNF546, ZNF547, ZNF548, ZNF549, ZNF550, ZNF551, ZNF552, ZNF554, ZNF555, ZNF556, ZNF557, ZNF558,
ZNF559, ZNF561, ZNF562, ZNF563, ZNF564, ZNF565, ZNF566, ZNF567, ZNF568, ZNF569, ZNF57, ZNF570, ZNF571, ZNF574, ZNF575, ZNF576, ZNF579, ZNF580, ZNF581, ZNF582, ZNF583, ZNF584, ZNF585B, ZNF586, ZNF587,
ZNF587B, ZNF589, ZNF592, ZNF593, ZNF594, ZNF596, ZNF598, ZNF599, ZNF605, ZNF606, ZNF607, ZNF608, ZNF609, ZNF610, ZNF611, ZNF616, ZNF619, ZNF620, ZNF621, ZNF622, ZNF623, ZNF624, ZNF627, ZNF628, ZNF629,
ZNF630, ZNF638, ZNF639, ZNF641, ZNF644, ZNF646, ZNF652, ZNF653, ZNF654, ZNF655, ZNF662, ZNF664, ZNF668, ZNF669, ZNF670, ZNF670-ZNF695, ZNF671, ZNF672, ZNF674, ZNF675, ZNF678, ZNF682, ZNF683, ZNF684, ZNF687,
ZNF688, ZNF689, ZNF69, ZNF691, ZNF692, ZNF695, ZNF696, ZNF697, ZNF699, ZNF7, ZNF70, ZNF700, ZNF703, ZNF704, ZNF705EP, ZNF706, ZNF707, ZNF709, ZNF71, ZNF710, ZNF711, ZNF713, ZNF717, ZNF718, ZNF721,
ZNF724, ZNF732, ZNF736, ZNF74, ZNF740, ZNF746, ZNF747, ZNF749, ZNF750, ZNF75D, ZNF76, ZNF761, ZNF764, ZNF766, ZNF768, ZNF77, ZNF770, ZNF771, ZNF773, ZNF774, ZNF775, ZNF778, ZNF780A, ZNF780B, ZNF782,
ZNF783, ZNF784, ZNF785, ZNF786, ZNF787, ZNF788P, ZNF789, ZNF79, ZNF790, ZNF791, ZNF792, ZNF799, ZNF8, ZNF800, ZNF804A, ZNF805, ZNF81, ZNF821, ZNF823, ZNF829, ZNF83, ZNF830, ZNF837, ZNF839, ZNF84,
ZNF843, ZNF845, ZNF846, ZNF85, ZNF850, ZNF852, ZNF853, ZNF860, ZNF862, ZNF865, ZNF875, ZNF878, ZNF879, ZNF891, ZNF90, ZNF91, ZNF92, ZNF93, ZNF98, ZNFX1, ZNG1B, ZNG1C, ZNG1E, ZNHIT1, ZNHIT2,
ZNHIT3, ZNHIT6, ZNRD2, ZNRF1, ZNRF2, ZNRF3, ZP1, ZP3, ZPBP, ZPR1, ZRANB2, ZRANB3, ZRSR2, ZSCAN10, ZSCAN12, ZSCAN16, ZSCAN18, ZSCAN2, ZSCAN20, ZSCAN21, ZSCAN22, ZSCAN23, ZSCAN25, ZSCAN26, ZSCAN29,
ZSCAN30, ZSCAN31, ZSCAN32, ZSCAN5A, ZSCAN9, ZSWIM1, ZSWIM2, ZSWIM3, ZSWIM4, ZSWIM5, ZSWIM6, ZSWIM7, ZSWIM8, ZSWIM9, ZUP1, ZW10, ZWILCH, ZWINT, ZXDC, ZYG11A, ZYG11B, ZYX, ZZEF1, ZZZ3
